Compound: GSK690693
Species: Homo sapiens
Database: DSigDB
Evidence: PubChem bioassay activity

Targets (1):
- YES1 (YES proto-oncogene 1, Src family tyrosine kinase): Potency 24.4236 uM
